# cell proliferation involved in kidney development

Organism: Homo sapiens
Source: miEAA, miRPathDB GO Biological process mature

microRNAs (8):
- hsa-miR-29b-3p
- hsa-miR-451a
- hsa-miR-34c-5p
- hsa-miR-184
- hsa-miR-145-5p
- hsa-miR-34a-5p
- hsa-miR-212-3p
- hsa-miR-653-5p
